Gene set: abnormality of body height
Species: Homo sapiens
Database: Harmonizome dataset HPO Gene-Disease Associations
Description: Deviation from the norm of height with respect to that which is expected according to age and gender norms. (Human Phenotype Ontology, HP_0000002)
Link: http://compbio.charite.de/hpoweb/showterm?id=HP:0000002
Set type: phenotype
Association: gene-phenotype associations by mapping disease genes to disease phenotypes
Measurement: association by data aggregation

Genes (738):
A2ML1, AAAS, AASS, ABAT, ABCA12, ABCB11, ABCB6, ACAN, ACP5, ACTA1, ACTB, ACTG1, ADAMTS10, ADAMTS17, ADAMTS2, ADAMTSL2, ADAMTSL4, ADNP, AGA, AGGF1, AGL, AGPAT2, AGPS, AIP, AKT1,
ALDH18A1, ALDH3A2, ALDOA, ALMS1, ALOX12B, ALOXE3, ALPL, AMER1, ANK1, ANKRD11, ANTXR1, ANTXR2, AP4B1, AP4E1, AP4S1, AQP2, AR, ARID1A, ARID1B, ARL6, ARSB, ARSL, ARX, ASAH1, ASCL1,
ASL, ASPM, ASXL1, ATM, ATP6V0A2, ATP7A, ATP8A2, ATP8B1, ATPAF2, ATR, ATRIP, ATRX, AVPR2, B3GALT6, B3GAT3, B3GLCT, B4GALT7, BANF1, BAZ1B, BBIP1, BBS1, BBS10, BBS12, BBS2, BBS4,
BBS5, BBS7, BBS9, BCOR, BCR, BDNF, BLM, BMP1, BMP15, BMP2, BMP4, BMPER, BMPR1B, BPNT2, BRAF, BRCA2, BRIP1, BSCL2, BTK, BUB1, BUB1B, BUB3, CA2, CA8, CANT1,
CASK, CASP8, CASR, CAV1, CBS, CCDC22, CCDC8, CCN6, CCNQ, CD96, CDC6, CDH3, CDIN1, CDKN1C, CDSN, CDT1, CEP152, CEP164, CEP290, CEP57, CEP63, CERS3, CHD7, CHL1, CHRNA7,
CHRNG, CHST3, CLCN5, CLCN7, CLIP2, CLMP, CLPP, CNTN4, COG1, COL10A1, COL11A1, COL11A2, COL1A1, COL1A2, COL27A1, COL2A1, COL3A1, COL5A1, COL5A2, COL6A1, COL6A2, COL6A3, COL9A1, COL9A2, COL9A3,
COMP, COX7B, CPAP, CRBN, CREBBP, CRKL, CRTAP, CTC1, CTCF, CTDP1, CTNND2, CTNS, CTSA, CTSK, CUL4B, CUL7, CYP11B1, CYP19A1, CYP4F22, DDHD2, DDR2, DHCR24, DHCR7, DIS3L2, DKC1,
DLL3, DLX5, DNA2, DNMT3B, DPP6, DUOX2, DUOXA2, DYM, DYNC2H1, DYNC2I1, DYNC2I2, EBP, ECE1, EDN3, EDNRB, EFEMP2, EFNB1, EFTUD2, EHHADH, EIF2AK3, EIF4A3, ELN, EMG1, ENPP1, EPG5,
EPHX1, ERCC1, ERCC2, ERCC3, ERCC4, ERCC5, ERCC6, ESCO2, EVC, EVC2, EXT1, EXT2, EYA1, EZH2, FAM111A, FAM20A, FAM20C, FANCA, FANCB, FANCC, FANCD2, FANCE, FANCF, FANCG, FANCI,
FANCL, FANCM, FBN1, FBN2, FERMT1, FGD1, FGF23, FGF3, FGFR1, FGFR2, FGFR3, FIG4, FKBP10, FLII, FLNA, FLNB, FMR1, FOXE1, FSHR, FUCA1, G6PC1, GABRD, GALNS, GATA1, GATA4,
GBA1, GCM2, GDF5, GDNF, GH1, GHR, GHRHR, GHSR, GJB2, GJB3, GJB4, GJB6, GK, GLA, GLB1, GLE1, GLI2, GLI3, GMPPA, GNAS, GNPAT, GNPTAB, GNPTG, GORAB, GPC3,
GPC4, GPC6, GPD1, GPX4, GRIA3, GRM1, GSC, GTF2H5, GTF2I, GTF2IRD1, GUSB, H19, HARS2, HBA1, HBA2, HCCS, HCFC1, HDAC4, HDAC6, HDAC8, HES7, HESX1, HHAT, HMGA2, HMGB3,
HNF1B, HOXD13, HPGD, HPRT1, HRAS, HSD11B2, HSD17B4, HSPG2, HYAL1, IDH1, IDH2, IDS, IDUA, IFITM5, IFT122, IFT140, IFT172, IFT27, IFT43, IFT80, IGBP1, IGF1, IGF1R, IHH, IKBKG,
INPPL1, INSR, INVS, IQCB1, IYD, JAGN1, KANSL1, KAT6B, KCNAB2, KCNJ1, KCNJ10, KCNQ1OT1, KDM5C, KDM6A, KIF11, KIF1A, KIF22, KIF7, KIFBP, KLF1, KLLN, KMT2A, KMT2D, KRAS, L1CAM,
LAMTOR2, LARGE1, LARS2, LBR, LEMD3, LETM1, LFNG, LHCGR, LHX1, LHX3, LHX4, LIFR, LIG4, LIMK1, LIPN, LMBR1, LMNA, LMX1B, LRP4, LRP5, LTBP2, LTBP3, LZTFL1, MAGEL2, MAP2K1,
MAP2K2, MAPK1, MATN3, MBD5, MBTPS2, MC2R, MCPH1, MECP2, MED12, MEIS2, MESP2, MGAT2, MGP, MIR17HG, MKKS, MKS1, MLYCD, MMP13, MMP14, MMP2, MMP9, MPL, MPST, MPV17, MT-ATP8,
MT-CO1, MT-CO2, MT-CO3, MT-ND1, MT-ND4, MT-ND5, MT-ND6, MT-TF, MT-TH, MT-TK, MT-TL1, MT-TP, MT-TQ, MT-TS1, MT-TS2, MT-TW, MTFMT, MTM1, MVK, MYH3, MYH8, NAA10, NBN, NDE1, NDN,
NEB, NELFA, NEU1, NF1, NFIX, NHP2, NIN, NIPAL4, NIPBL, NKX2-1, NKX2-5, NKX3-2, NLRP3, NOG, NOP10, NOTCH2, NPHP1, NPHP3, NPHP4, NPR2, NR4A2, NR5A1, NRAS, NRTN, NSD1,
NSD2, NSDHL, NSUN2, OBSL1, OCRL, OFD1, OGDH, ORC1, ORC4, ORC6, OTX2, P3H1, PAFAH1B1, PALB2, PAPSS2, PAX1, PAX6, PAX8, PCCA, PCCB, PCNT, PCYT1A, PDE11A, PDE4D, PDE8B,
PEX1, PEX10, PEX11B, PEX12, PEX13, PEX14, PEX16, PEX19, PEX2, PEX26, PEX3, PEX5, PEX6, PEX7, PGM1, PHC1, PHEX, PHF6, PHKB, PHOX2B, PIEZO2, PIGA, PIGL, PIK3CA, PIK3R1,
PLEC, PLOD1, PLOD2, PLP1, PNPLA1, PNPLA2, PNPLA6, POC1A, POF1B, POLE, PORCN, POU1F1, PPIB, PQBP1, PRDM16, PRKAR1A, PROKR2, PROP1, PSMB8, PSMC3IP, PTCH1, PTDSS1, PTEN, PTH1R, PTHLH,
PTPN11, PTPN22, PUF60, PYCR1, PYGL, RAB18, RAB23, RAB33B, RAB3GAP1, RAB3GAP2, RAB40AL, RAD21, RAD50, RAD51C, RAF1, RAI1, RB1, RBBP8, RBM8A, RECQL4, RET, RFC2, RIN2, RIT1, RMRP,
RNF168, RNF216, RNU4ATAC, ROGDI, ROR2, RPL11, RPL15, RPL26, RPL35A, RPL5, RPS10, RPS17, RPS19, RPS24, RPS26, RPS29, RPS6KA3, RPS7, RRM2B, RSPH4A, RSPH9, RTEL1, RTTN, RUNX2, SALL1,
SALL4, SATB2, SBDS, SCARF2, SCN4A, SDCCAG8, SDHA, SDHAF1, SDHB, SDHC, SDHD, SEC23A, SELENON, SEMA3E, SEMA5A, SEPTIN9, SERPINH1, SF3B4, SHANK3, SHH, SHOC2, SHOX, SHROOM4, SIL1, SIM1,
SIX6, SKI, SKIC3, SLC12A1, SLC19A2, SLC26A2, SLC26A4, SLC29A3, SLC34A1, SLC34A3, SLC35C1, SLC35D1, SLC37A4, SLC39A13, SLC39A4, SLC5A5, SLC6A19, SLC6A8, SLC7A7, SLCO5A1, SLX4, SMAD4, SMARCA2, SMARCA4, SMARCAL1,
SMARCB1, SMARCE1, SMC1A, SMC3, SMPD1, SMS, SNAP29, SNRPN, SOS1, SOST, SOX11, SOX2, SOX3, SOX9, SP7, SPART, SPINK5, SRCAP, SRY, STAC3, STAMBP, STAT3, STAT5B, STIM1, STRA6,
STS, STUB1, SUCLA2, SULF1, SUMF1, TBC1D20, TBCE, TBL2, TBX1, TBX15, TBX2, TBX22, TBX3, TBX4, TBX6, TCTN3, TECPR2, TERC, TERT, TFAP2A, TG, TGFB1, TGFB2, TGFB3, TGFBR1,
TGFBR2, TGM1, TINF2, TMCO1, TMEM165, TNFRSF11B, TNNI2, TNNT3, TP63, TPM2, TPO, TRAPPC11, TRAPPC2, TRH, TRIM32, TRIM37, TRIP11, TRMT10A, TRPS1, TRPV4, TSHR, TTC21B, TTC8, TTI2, TUBB4A,
TUBGCP6, TWIST1, UBE3B, UBR1, UPF3B, UROC1, UROS, USB1, USP9X, VDR, VLDLR, VPS13A, VPS13B, VPS53, WASHC4, WASHC5, WDPCP, WDR19, WDR35, WDR81, WNT1, WNT5A, WNT7A, WRAP53, WRN,
WT1, XYLT1, YWHAE, ZBTB16, ZBTB18, ZBTB20, ZBTB24, ZC4H2, ZDHHC9, ZEB2, ZMPSTE24, ZNF469, ZNF592
